leprosy
Caenorhabditis elegans, Alliance of Genome Resources disease annotations

A primary bacterial infectious disease that results in infection located in superficial peripheral nerves, located in skin, located in mucous membranes of the upper respiratory tract, located in anterior chamber of the eyes, or located in testes, has material basis in Mycobacterium leprae, which is transmitted by aerosol spread from infected nasal secretions to exposed nasal and oral mucosa. The infection has symptom skin lesions, has symptom sensory loss, has symptom motor loss and has symptom eye damage.

Identifier: DOID:1024
Synonyms: Hansen's disease; Hansen disease; Leprosies; TLR1-RELATED CONDITION
Parent terms: is a primary bacterial infectious disease; is a testicular disease; is a eye disease; is a peripheral nervous system disease; is a Mycobacterium Infections; is a upper respiratory tract disease
Child terms with annotated genes: Paucibacillary Leprosy (2)
Evidence codes: IEA electronic annotation

Associated genes (9):
- C53D5.5 (Gamma-glutamyltranspeptidase 1): marker via orthology, IEA based on GGT1 (Hsa)
- cht-1 (putative endochitinase): marker via orthology, IEA based on CHIT1 (Hsa)
- F25D1.3 (Interleukin-17): marker via orthology, IEA based on IL17F (Hsa)
- H14N18.4 (Gamma-glutamyltranspeptidase 1): marker via orthology, IEA based on GGT1 (Hsa)
- smf-1 (NRAMP-like transporter smf-1): implicated via orthology, IEA based on SLC11A1 (Hsa)
- smf-2 (NRAMP-like transporter smf-2): implicated via orthology, IEA based on SLC11A1 (Hsa)
- smf-3 (NRAMP-like transporter smf-3): implicated via orthology, IEA based on SLC11A1 (Hsa)
- T03D8.6 (Gamma-glutamyltransferase;Gamma-glutamyltranspeptidase 1): marker via orthology, IEA based on GGT1 (Hsa)
- Y7A9A.1 (Gamma-glutamyltranspeptidase 1): marker via orthology, IEA based on GGT1 (Hsa)

Further genes annotated to more specific terms (2):
haf-8, haf-7
